Organism: Rattus norvegicus
Source: miEAA, GO Annotations indirect mature

microRNAs (1):
- rno-miR-30e-5p

microRNA set: positive regulation of renal sodium excretion (GO:0035815)
